microRNA set: Arhgap11a
Species: Mus musculus
Database: miEAA, miRTarBase mature

microRNAs (7):
mmu-miR-204-5p mmu-miR-211-5p mmu-miR-344d-3p mmu-miR-344e-3p mmu-miR-410-3p mmu-miR-466l-3p mmu-miR-703
